Disease: familial temporal lobe epilepsy 8
Species: Xenopus tropicalis
Database: Alliance of Genome Resources disease annotations
Description: A temporal lobe epilepsy characterized by autosomal dominant inheritance of complex partial seizures with occasional secondary generalization and that has material basis in heterozygous mutation in the GAL gene on chromosome 11q13.
Identifier: DOID:0060754
Synonyms: ETL8; GAL-related condition
Parent terms: is a autosomal dominant disease; is a temporal lobe epilepsy
Evidence codes: IEA electronic annotation

Associated genes (1):
- gal.2 (galanin prepropeptide, gene 2): implicated via orthology, IEA based on GAL (Hsa)
